# decreased insulin secretion

Organism: Mus musculus
Source: Mouse Genome Informatics, Mammalian Phenotype annotations of single-gene genotypes

reduction in the production or release of the hormone secreted by beta cells of the pancreas that promotes glucose utilization, protein synthesis, and the formation and storage of neutral lipids

Genes whose perturbation gives this phenotype (105):
- Pdx1 (pancreatic and duodenal homeobox 1): Pdx1<tm1Ted>/Pdx1<+> PMID:12697734; Pdx1<tm2Cvw>/Pdx1<+> PMID:11781323; Pdx1<tm2Cvw>/Pdx1<+> PMID:15562255; 1 more
- Aldh1b1 (aldehyde dehydrogenase 1 family, member B1): Aldh1b1<tm1.1(KOMP)Vlcg>/Aldh1b1<tm1.1(KOMP)Vlcg> PMID:26518685
- Gal (galanin and GMAP prepropeptide): Gal<tm1Wyn>/Gal<tm1Wyn> PMID:15044363
- Esr2 (estrogen receptor 2 (beta)): Esr2<tm1Unc>/Esr2<tm1Unc> PMID:19366879
- Hprt1 (hypoxanthine phosphoribosyltransferase 1): Hprt1<tm1(Ins2-HBEGF)Herr>/Y PMID:20364121
- Kcnh6 (potassium voltage-gated channel, subfamily H (eag-related), member 6): Kcnh6<em1Jkya>/Kcnh6<em1Jkya> PMID:30590050; Kcnh6<em2Jkya>/Kcnh6<em2Jkya> PMID:30590050
- Gpd2 (glycerol phosphate dehydrogenase 2, mitochondrial): Gpd2<tm1Tka>/Gpd2<tm1Tka> PMID:9974390
- Sytl1 (synaptotagmin-like 1): Sytl1<tm1Tiz>/Sytl1<tm1Tiz> PMID:23223571
- Gpr68 (G protein-coupled receptor 68): Gpr68<tm1Aha>/Gpr68<tm1Aha> PMID:22733973; Gpr68<tm1.1Aha>/Gpr68<tm1.1Aha> PMID:22733973
- Nampt (nicotinamide phosphoribosyltransferase): Nampt<Gt(RRT307)Byg>/Nampt<+> PMID:17983582
- Unc13a (unc-13 homolog A): Unc13a<tm1Bros>/Unc13a<+> PMID:16644700
- Ucn3 (urocortin 3): Ucn3<tm1Pbl>/Ucn3<tm1Pbl> PMID:17360501
- Cacna1d (calcium channel, voltage-dependent, L type, alpha 1D subunit): Cacna1d<tm1Hssh>/Cacna1d<tm1Hssh> PMID:11581302
- Slc30a8 (solute carrier family 30 (zinc transporter), member 8): Slc30a8<tm1Lex>/Slc30a8<tm1Lex> PMID:19450229; Slc30a8<tm1.1Geno>/Slc30a8<tm1.1Geno> PMID:19706465
- Chgb (chromogranin B): Chgb<tm1Ribo>/Chgb<tm1Ribo> PMID:20126668
- Cyb5r4 (cytochrome b5 reductase 4): Cyb5r4<tm1Hfb>/Cyb5r4<tm1Hfb> PMID:15247412
- Cisd2 (CDGSH iron sulfur domain 2): Cisd2<tm1Tfts>/Cisd2<tm1Tfts> PMID:19451219
- Hint2 (histidine triad nucleotide binding protein 2): Hint2<tm1.1Geno>/Hint2<tm1.1Geno> PMID:22961760
- Rab37 (RAB37, member RAS oncogene family): Rab37<tm1Hsliu>/Rab37<tm1Hsliu> PMID:36109708
- Hmga1 (high mobility group AT-hook 1): Hmga1<tm1Brun>/Hmga1<tm1Brun> PMID:15924147; Hmga1<tm1Brun>/Hmga1<+> PMID:15924147
- Tgfbi (transforming growth factor, beta induced): Tgfbi<tm1Jwu>/Tgfbi<tm1Jwu> PMID:24728038
- Eif2s1 (eukaryotic translation initiation factor 2, subunit 1 alpha): Eif2s1<tm1Rjk>/Eif2s1<tm1Rjk> PMID:11430820
- Hnf1a (HNF1 homeobox A): Hnf1a<tm1Mya>/Hnf1a<tm1Mya> PMID:9593777
- Rims2 (regulating synaptic membrane exocytosis 2): Rims2<tm1Sse>/Rims2<tm1Sse> PMID:20674857
- Irs1 (insulin receptor substrate 1): Irs1<tm1Tka>/Irs1<tm1Tka> PMID:11078455
- Gpr27 (G protein-coupled receptor 27): Gpr27<tm1Tac>/Gpr27<tm1Tac> PMID:32221326
- Cartpt (CART prepropeptide): Cartpt<tm1Amgn>/Cartpt<tm1Amgn> PMID:15927717
- Sertad1 (SERTA domain containing 1): Sertad1<tm1Srn>/Sertad1<tm1Srn> PMID:20090907
- Mafa (MAF bZIP transcription factor A): Mafa<tm1Staka>/Mafa<tm1Staka> PMID:15923615
- Snap25 (synaptosomal-associated protein 25): Snap25<Bdr>/Snap25<+> PMID:17283335
- Alx3 (aristaless-like homeobox 3): Alx3<tm1Hubr>/Alx3<tm1Hubr> PMID:21104068
- Cdkal1 (CDK5 regulatory subunit associated protein 1-like 1): Cdkal1<Gt(6062)Tgen>/Cdkal1<Gt(6062)Tgen> PMID:23173044
- Bmal1 (basic helix-loop-helix ARNT like 1): Bmal1<tm1Bra>/Bmal1<tm1Bra> PMID:20562852; Bmal1<tm1.2Shbi>/Bmal1<tm1.2Shbi> PMID:21966465
- Samd4 (sterile alpha motif domain containing 4): Samd4<m1Btlr>/Samd4<m1Btlr> PMID:24799716
- Rph3al (rabphilin 3A-like (without C2 domains)): Rph3al<tm1Sse>/Rph3al<tm1Sse> PMID:15159548
- Mapk8 (mitogen-activated protein kinase 8): Mapk8<tm1.1Jcbr>/Mapk8<tm1.1Jcbr> PMID:23349837
- Fem1b (fem 1 homolog b): Fem1b<tm1Jfma>/Fem1b<tm1Jfma> PMID:16024793
- Afmid (arylformamidase): Afmid<tm1b(EUCOMM)Wtsi>/Afmid<tm1b(EUCOMM)Wtsi> PMID:26432886
- Rarres2 (retinoic acid receptor responder (tazarotene induced) 2): Rarres2<tm1Yktk>/Rarres2<tm1Yktk> PMID:22355640
- Gpr142 (G protein-coupled receptor 142): Gpr142<tm1Lex>/Gpr142<tm1Lex> PMID:27322810
- Lrp5 (low density lipoprotein receptor-related protein 5): Lrp5<tm1Jsak>/Lrp5<tm1Jsak> PMID:12509515
- Sox4 (SRY (sex determining region Y)-box 4): Sox4<Igt4>/Sox4<+> PMID:18477811; Sox4<M91Ark>/Sox4<+> PMID:18477811
- Chrm3 (cholinergic receptor, muscarinic 3, cardiac): Chrm3<tm1Jwe>/Chrm3<tm1Jwe> PMID:15220195; Chrm3<tm1Jwe>/Chrm3<+> PMID:15220195
- Col5a3 (collagen, type V, alpha 3): Col5a3<tm1Dgr>/Col5a3<tm1Dgr> PMID:21293061
- Ank2 (ankyrin 2, brain): Ank2<tm3.1Bnt>/Ank2<tm3.1Bnt> PMID:26168218
- Fam3b (FAM3 metabolism regulating signaling molecule B): Fam3b<tm1Bkht>/Fam3b<tm1Bkht> PMID:20566664
- Ace (angiotensin I converting enzyme): Ace<tm3Unc>/Ace<+> PMID:15522949
- Foxa1 (forkhead box A1): Foxa1<tm1Stf>/Foxa1<tm1Stf> PMID:10468578
- Stxbp3 (syntaxin binding protein 3): Stxbp3<tm1Jpes>/Stxbp3<+> PMID:15734838
- Cacna1e (calcium channel, voltage-dependent, R type, alpha 1E subunit): Cacna1e<tm1.1Tsch>/Cacna1e<tm1.1Tsch> PMID:15630454; Cacna1e<tm1.1Tsch>/Cacna1e<tm1.1Tsch> PMID:11923483
- Rapgef3 (Rap guanine nucleotide exchange factor (GEF) 3): Rapgef3<tm1Skc>/Rapgef3<tm1Skc> PMID:23825225
- Hnf1b (HNF1 homeobox B): Hnf1b<tm2Ics>/Hnf1b<+> PMID:33527355
- Abcc8 (ATP-binding cassette, sub-family C member 8): Abcc8<tm1.1Mgn>/Abcc8<tm1.1Mgn> PMID:12149271; Abcc8<tm1Jbry>/Abcc8<tm1Jbry> PMID:12035032; Abcc8<tm1.1Fmas>/Abcc8<tm1.1Fmas> PMID:23903354
- Pik3r1 (phosphoinositide-3-kinase regulatory subunit 1): Pik3r1<tm1.1Geno>/Pik3r1<+> PMID:26974159
- Gem (GTP binding protein overexpressed in skeletal muscle): Gem<tm1.1Jgun>/Gem<tm1.1Jgun> PMID:22761801
- Myrip (myosin VIIA and Rab interacting protein): Myrip<tm1Tiz>/Myrip<tm1Tiz> PMID:28673385
- Itpr1 (inositol 1,4,5-trisphosphate receptor 1): Itpr1<opt>/Itpr1<+> PMID:26168218
- Lpin1 (lipin 1): Lpin1<fld>/Lpin1<fld> PMID:10884287
- Nnat (neuronatin): Nnat<tm1.2Geno>/Nnat<+> PMID:29864031
- Mpc2 (mitochondrial pyruvate carrier 2): Mpc2<em2Finc>/Mpc2<em2Finc> PMID:24910426
- Sgpp2 (sphingosine-1-phosphate phosphatase 2): Sgpp2<tm1Rlp>/Sgpp2<tm1Rlp> PMID:27059959
- Gper1 (G protein-coupled estrogen receptor 1): Gper1<tm1.1Lmlf>/Gper1<tm1.1Lmlf> PMID:18845638
- Slc9b2 (solute carrier family 9, subfamily B (NHA2, cation proton antiporter 2), member 2): Slc9b2<Gt(D174F03)Wrst>/Slc9b2<Gt(D174F03)Wrst> PMID:23720317; Slc9b2<tm1.1Dgfu>/Slc9b2<tm1.1Dgfu> PMID:23720317
- Nkx6-1 (NK6 homeobox 1): Nkx6-1<tm1Jlr>/Nkx6-1<tm1Jlr> PMID:11076772
- Akap5 (A kinase anchor protein 5): Akap5<tm1Mdaq>/Akap5<tm1Mdaq> PMID:22940692; Akap5<tm1.1Jsco>/Akap5<tm1.1Jsco> PMID:22940692
- Prkcd (protein kinase C, delta): Prkcd<tm1Kin>/Prkcd<tm1Kin> PMID:17135234
- E2f1 (E2F transcription factor 1): E2f1<tm1Njd>/E2f1<tm1Njd> PMID:15124020
- Fkbp1b (FK506 binding protein 1b): Fkbp1b<tm1.1Okam>/Fkbp1b<tm1.1Okam> PMID:18466757
- Adipoq (adiponectin, C1Q and collagen domain containing): Adipoq<tm1Ish>/Adipoq<tm1Ish> PMID:23684624
- Rps6 (ribosomal protein S6): Rps6<tm1Om>/Rps6<tm1Om> PMID:16166381
- Il6 (interleukin 6): Il6<tm1Kopf>/Il6<tm1Kopf> PMID:18719127
- Abhd6 (abhydrolase domain containing 6): Abhd6<tm1a(EUCOMM)Hmgu>/Abhd6<tm1a(EUCOMM)Hmgu> PMID:26997277
- Rnf213 (ring finger protein 213): Rnf213<tm1.1Akoi>/Rnf213<tm1.1Akoi> PMID:23410753
- Gjd2 (gap junction protein, delta 2): Gjd2<tm1Kwi>/Gjd2<tm1Kwi> PMID:12064624
- Bad (BCL2-associated agonist of cell death): Bad<tm1Meg>/Bad<tm1Meg> PMID:18223655; Bad<tm1Sjk>/Bad<tm1Sjk> PMID:18223655; Bad<tm2Meg>/Bad<tm2Meg> PMID:18223655
- Trh (thyrotropin releasing hormone): Trh<tm1Mmt>/Trh<tm1Mmt> PMID:9380725
- Kmt2b (lysine (K)-specific methyltransferase 2B): Kmt2b<Gena263>/Kmt2b<+> PMID:23826075; Kmt2b<m1H>/Kmt2b<+> PMID:23826075; Kmt2b<tm1Afst>/Kmt2b<+> PMID:23826075
- Uox (urate oxidase): Uox<em1Cli>/Uox<em1Cli> PMID:28729031
- Ins2 (insulin II): Ins2<Akita>/Ins2<+> PMID:9133560; Ins2<Akita>/Ins2<Akita> PMID:9593767; Ins2<C95S>/Ins2<+> PMID:17303807; 2 more
- Lep (leptin): Lep<ob>/Lep<ob> PMID:19103808
- Gck (glucokinase): Gck<tm1Tka>/Gck<tm1Tka> PMID:8530440; Gck<tm1Tka>/Gck<+> PMID:8530440; Gck<tm1.2Mgn>/Gck<+> PMID:9867845; 2 more
- Phpt1 (phosphohistidine phosphatase 1): Phpt1<tm1.1Eys>/Phpt1<tm1.1Eys> PMID:29440278
- Nnt (nicotinamide nucleotide transhydrogenase): Nnt<N68K>/Nnt<N68K> PMID:16399503; Nnt<G745D>/Nnt<G745D> PMID:16399503; Nnt<C57BL/6J>/Nnt<C57BL/6J> PMID:16804088
- Tcirg1 (T cell, immune regulator 1, ATPase, H+ transporting, lysosomal V0 protein A3): Tcirg1<oc>/Tcirg1<oc> PMID:17046993
- Prlr (prolactin receptor): Prlr<tm1Cnp>/Prlr<tm1Cnp> PMID:11897695
- Pfkm (phosphofructokinase, muscle): Pfkm<GT(OST56064)Lex>/Pfkm<GT(OST56064)Lex> PMID:17595219
- Cadps2 (Ca2+-dependent activator protein for secretion 2): Cadps2<tm1Bros>/Cadps2<tm1Bros> PMID:18177725
- Hipk3 (homeodomain interacting protein kinase 3): Hipk3<Gt(OST51087)Lex>/Hipk3<Gt(OST51087)Lex> PMID:22983607
- Pcsk2 (proprotein convertase subtilisin/kexin type 2): Pcsk2<tm1Dfs>/Pcsk2<tm1Dfs> PMID:9192619
- Kl (klotho): Kl<kl>/Kl<kl> PMID:9363890; Kl<kl>/Kl<kl> PMID:11016890; Kl<kl>/Kl<+> PMID:11016890
- Rps6kb1 (ribosomal protein S6 kinase B1): Rps6kb1<tm1Gtho>/Rps6kb1<tm1Gtho> PMID:11140689
- Ffar1 (free fatty acid receptor 1): Ffar1<tm1Lex>/Ffar1<tm1Lex> PMID:17395749; Ffar1<tm1Heed>/Ffar1<tm1Heed> PMID:16054069
- Nkx2-2 (NK2 homeobox 2): Nkx2-2<tm1Jlr>/Nkx2-2<tm1Jlr> PMID:9584121
- Ero1b (endoplasmic reticulum oxidoreductase 1 beta): Ero1b<Gt(P077G11)Wrst>/Ero1b<+> PMID:20308425; Ero1b<Gt(P077G11)Wrst>/Ero1b<Gt(P077G11)Wrst> PMID:20308425
- Anxa7 (annexin A7): Anxa7<tm1Pll>/Anxa7<+> PMID:10570150
- P2ry14 (purinergic receptor P2Y, G-protein coupled, 14): P2ry14<tm1.1Shbg>/P2ry14<tm1.1Shbg> PMID:24993824
- Sgms1 (sphingomyelin synthase 1): Sgms1<tm1Kenw>/Sgms1<tm1Kenw> PMID:21115496
- Glis3 (GLIS family zinc finger 3): Glis3<tm1.2Chan>/Glis3<tm1.2Chan> PMID:21786021; Glis3<tm1.2Chan>/Glis3<+> PMID:21786021
- Pbx1 (pre B cell leukemia homeobox 1): Pbx1<tm1Mlc>/Pbx1<+> PMID:11912494
- Sphkap (SPHK1 interactor, AKAP domain containing): Sphkap<tm1.1Nina>/Sphkap<tm1.1Nina> PMID:28396589
- Lepr (leptin receptor): Lepr<tm2Mgmj>/Lepr<tm2Mgmj> PMID:19103808
- Clock (clock circadian regulator): Clock<m1Jt>/Clock<m1Jt> PMID:20562852
- Prkaa2 (protein kinase, AMP-activated, alpha 2 catalytic subunit): Prkaa2<tm1.1Vio>/Prkaa2<tm1.1Vio> PMID:12511592
- Pask (PAS domain containing serine/threonine kinase): Pask<tm1Weng>/Pask<tm1Weng> PMID:17878307
- Ilrun (inflammation and lipid regulator with UBA-like and NBR1-like domains): Ilrun<tm1a(KOMP)Wtsi>/Ilrun<tm1a(KOMP)Wtsi> PMID:32912065

Identifier: MP:0003059
Synonyms: reduced insulin secretion
Parent terms: is a abnormal insulin secretion
